Nr0b2 (nuclear receptor subfamily 0, group B, member 2)
Mus musculus, ChIP-Atlas target genes

Method: ChIP-seq peaks within 5 kb of the transcription start site, averaged over public experiments; at most 1,000 genes are listed

Genes ranked by mean peak score (1000):
Tcstv3, Brox, Aida, Cldn34d, Il31ra, Sspn, Kpna1, Tmem125, Asmt, Apoe, Apoc1, Alb, Apoc3, Apoa1, Sorbs1, Serpina3k, Lemd2, Prkcsh, Odad3, Tomm40l, Apoa2, Mup3, Ftl1, Npc1l1, Vmn1r2,
Denr, Tex53, Ahsg, Gpx1, Cdk5rap2, Nkap, Eif4a3, Rgs20, Ca3, Cdk12, Trf, Duxf4, Ttr, Ankle2, Slc26a8, Mapk14, Rfx1, Akap11, Fga, Tpgs1, Psmd12, Madcam1, Taar7a, Taar6, B2m,
Serpina3m, Fabp1, Mapkapk5, Fth1, Tbck, Aimp1, Hp, Hjurp, A730008H23Rik, Dux, Styxl1, Mdh2, Polr2e, Actr10, Wdr77, Atp5pb, Spink10, Fbxo38, Serpina3c, Micos10, Usp31, Scart1, Upf2, Qrich1, Cyp2e1,
Rbm39, Slx4ip, Mkks, Ccdc124, Supt5, Vdac2, Pgrmc1, Trappc2b, Ube2d3, Tmem267, Rfx2, Ipo13, Msh3, Dhfr, Phf14, Coxfa4, Prepl, Camkmt, Nemf, Psmg2, Cep76, Golga5, Rps19, Ulbp3, Vars1,
D17H6S56E-5, Polr3f, Dzank1, Psmb2, Tsga10, Ireb2, Marchf7, Nup85, Abhd6, Plag1, Napepld, Ubc, Creld2, Alg12, Rps12, Fam187a, Eftud2, Dnaaf19, Taf9, Stxbp4, Rad17, Cox11, Ak6, Cpeb4, Uhrf2,
Ndufb5, Mrpl47, Gtf3c4, Ddx31, Tbc1d17, Akt1s1, Psmd5, Cutal, Tmx4, A430005L14Rik, Rdh7, Sde2, Rpl21, Stam2, Rnpc3, Cradd, Txndc15, Icmt, Sfi1, Slc35b1, Sart3, Iscu, Uqcrh, Lrrc41, Rabggtb,
Naa35, Hspa4, Ilf2, 1700030J22Rik, Zfp672, Slmap, Gtf3c6, Mycbp, Gm51573, Nsun3, Ufm1, Lamp1, Gdpgp1, Cib1, Mfsd8, Rraga, Mpc2, H2-Q4, Dcaf6, Abhd18, Ppp2r1a, Get1, Sacm1l, Glce, Zbtb2,
Lsm14a, Dars2, Herc1, Usp32, Lztfl1, Wdr27, Vtn, Skp1, Sebox, Sarm1, 1600012H06Rik, Ercc6l2, Mob1a, Parp6, Cep350, Mthfr, Clcn6, Tcam1, Smarcd2, Setd5, Psmb5, Srsf2, Odc1, Mfsd11, Cyp2c29,
Map3k7, Spdl1, Pibf1, Dis3, Cdo1, Arf3, Il1rap, Clec2e, Gtf2e2, Taf4, Atf2, Asb1, Fam76a, Dnaja1, Copg2, Ptpn4, Pofut2, E4f1, Ctnna3, Cactin, Yeats4, Trmt2a, Ranbp1, Adss, Specc1l,
Ggnbp2, Macrod2, Rab10, Pin1, Scamp5, Fancl, Sec61a2, Ppp1r12a, Cldn18, Ints13, Fgfr1op2, Fam241a, H4c3, H1f6, Dyrk1a, Usp20, BC005624, Tmco1, Stxbp3, Nbn, Fgg, Cul3, Zfp692, Nptn, Ndrg3,
Pheta2, Cep43, Smc2, Nipsnap3b, Puf60, Pbld2, Hnrnph3, Utp3, Zzz3, Zfand5, Hspa9, Sap130, Rabl2, Pkn2, AW549877, Blcap, Ascc3, Strn4, Ssbp1, Heatr5a, Fkrp, Strn, Ranbp3, Prmt5, Rock1,
Hif1an, Spcs3, Eif1, Angptl6, Stk38l, Sdha, Rps27a, Clhc1, Ccdc127, Oma1, Nup50, Rmp64, Fcgr3, Eif4b, Cfap298, Zfp119a, Rab33b, Hmgcr, Ttc32, Tspyl1, Smarca5, Ncapg2, Edrf1, Snx27, Dnajb1,
Cox20, Cd164, Bbs2, Zfp978, Larp4, Mrpl17, Zfp268, Tbc1d2, Shprh, Seh1l, Rxylt1, Myef2, Crem, Acap2, Upf3a, Trp53inp1, Sec62, Polg, Mrpl45, Mms22l, Lypd11, Fubp1, Dnajb4, Ranbp2, Eif5,
Rnf4, Rc3h2, Kat7, Hlcs, Bod1, Sec23ip, Mcmbp, Abi1, Srd5a1, Nsun2, Igfbp4, Cfap20, Sirt1, Pcnt, Uchl5, Ro60, Vamp3, Rmnd5a, Pdap1, Bud31, Spg11, Pcmtd1, Lmbrd1, Crebzf, Ap1m1,
Tmem209, Ssmem1, Sesn1, Lyrm4, Lrr1, Fars2, Sanbr, Nmt2, Cep55, Zranb1, Tpt1, Rbks, Ncapg, Jund, Iqcn, Gpatch8, Crocc, Babam2, Sh3glb1, Lysmd3, Gnmt, Chmp4b, H2bc6, H1f4, Srd5a3,
Septin7, Lss, Efcab14, Btbd10, Prdx1, Mob1b, Rev3l, Etf1, Ankfy1, Prpf40a, Prmt3, Dusp23, Arl6ip6, Wdr41, Klf6, Idh3a, Cnnm2, Cisd2, Ahcyl1, Umad1, Rpa3, Rbm26, Mrps7, Gga3, Chuk,
Cd2ap, Xpr1, Nfat5, Atosa, Asph, Ywhae, Pnpla8, Il6st, Ywhaq, Oasl1, Ubr3, Rnf146, Knl1, Ep400, Atrnl1, Rps29, Ift57, Gorab, Gls, Vti1b, Slc35f5, Pja2, Nol7, Gmeb2, Eps15,
Tsn, Dck, Cul5, Vcl, Rpl10a, Hpx, Suclg1, Sprr2a2, Sprr2a1, Pin4, Pcf11, Ddx39a, Txnl1, Pabpc1, Nrdc, Actr3, Zbtb40, Spice1, Slc35g3, Sh3bp5l, Selenof, Polr2a, Osbp, Hs2st1, Gm13290,
Gm13289, Gm13285, Ctcf, Bzw1, Srsf9, Rps20, Nprl3, Cenpf, Bag6, Apom, Rps6ka5, Mto1, Ltv1, Laptm4a, H2-K1, Gpsm2, Cgas, Vps29, Tgfbr1, Slc22a5, Setd3, Rheb, Rad9b, Ccnk, Ogfod3,
Hexd, H3f3a, Cacybp, Proser1, Nhlrc3, Btg1, Yipf5, Tmed1, Mmadhc, Kpnb1, Klhl24, Ctnnb1, Usp12, Lims1, Dclre1b, B230219D22Rik, Ap4b1, Ap3m1, Adk, Zfp963, Ubr4, Mtmr6, Cutc, Cox15, Mxd1,
Ift88, Zranb2, Zfp661, Yif1b, Tnfaip3, Rel, Prkra, Pjvk, Mrps5, Map9, Heatr5b, Gpatch11, Arcn1, Tars3, Tagap1, Banp, Urgcp, Pds5b, Ilf3, Dennd6a, Ccdc14, Zc3h6, Usp49, Supv3l1, Srp9,
Prpsap2, Pop7, Ndufaf4, Fer, Cyth1, Coq10b, Yy1, Ptms, Lta4h, Lag3, Dyrk1b, Zfp524, Pcgf5, Fiz1, Dbr1, Cebpd, Tmem134, Szrd1, Sltm, Ncoa4, Gng12, Aip, Zfp511, Ywhah, Tubgcp2,
Tmem59, Tceanc2, Gatad2a, Fhip1b, Cnga4, Tmem123, P4ha1, Cdc5l, Cdc42, Aco1, Ttc14, Timeless, Smdt1, Sgf29, Samd4b, Ncapd2, Mtmr3, Mrpl51, Gmfg, Ezh2, Cnot4, Wdhd1, Socs4, Ppp2r5c, Med13l,
Map2k1, Hmgxb4, Usp53, Sugp2, Snrk, L2hgdh, Dmac2l, Ccng2, Armc6, Arf4, Ubtd2, Tmem87b, Srsf5, Rrn3, Nub1, Map1lc3b, Hint1, Atf7, Tor1a, Snx5, Pdlim5, Mgme1, Ascc1, Anapc16, Srp54a,
Rnf14, Ppp1r21, Nabp1, Kctd9, Fgb, Dgat1, Ddhd2, Cnpy3, Cdca2, Zfp433, Zbtb41, Tdrd7, Max, Kansl1l, Gm32687, Upf1, Rasal2, Mllt10, Hadhb, Hadha, Esco1, Dnaaf10, Taf13, Rplp0, Rab6a,
Ppp1r2, Pno1, Pcif1, Morf4l1, Slc72a1, Cox7a2l, Rpgrip1l, Pou2f1, Mtch2, Fto, Ccny, Avl9, Zc3h18, Rfx3, Nelfa, Mrps18c, Helq, Ccnyl1, Ccnl1, Vdac3, Tmtc3, Stk3, Snx3, Ptpn2, Psme4,
Ndc1, Mob4, Lrch4, Fbxo24, Ddx59, Cep72, Cep290, Atxn7l3b, Agbl5, Micu2, Haspin, Birc6, Ypel5, Ubn2, Tada2b, Pgm2l1, Nap1l4, Kifc5b, Grk5, Dnpep, Cfap184, Uxs1, Klhl36, Ice1, Htt,
Exosc5, Ccnl2, Bckdha, Amacr, Xpot, Vhl, Serp1, Faap100, Eif2a, Edem1, Dtwd2, Ddx20, Chd1, Cblb, Atp11b, Ap2a1, Sugt1, Spindoc, Rnft1, Rab22a, Gtf2b, Gm2a, Pcyt1a, Mrtfb, Luc7l2,
H2-L, H2-D1, Ddx23, Crls1, Cdc37l1, Atg10, Xpo1, Stx12, Slc5a6, Ppil4, Atraid, Zfp106, Tbl2, Snap23, S1pr4, Rbm6, Otud3, Odf2l, Ncln, H1f2, Gm527, Fam219a, Erlin2, Dnai1, Carnmt1,
Tob1, Romo1, Rnf139, Rab11fip2, Phf7, Nfs1, Nampt, Ier5, Vcf1, Exosc2, Dgcr8, Mtnap1, Bap1, Spata31e2, Ubtd1, Ppp1r16a, Pip4k2c, Mms19, Kifc1, Gpr155, Foxh1, Elobl, Atp5f1e, Setdb2, Scaper,
Rragc, Rfwd3, Papss1, Pafah1b1, Kifap3, Gm45935, Calm1, Cab39l, Togaram1, Tent5c, Tcf25, Tcaim, Spcs1, Simc1, Phc2, Mettl25, Klhl28, Glt8d1, Exosc8, Cherp, Ccdc59, Atp1b3, Alg5, Slc30a5, Rab11a,
Nfyc, Ebag9, Ctdp1, Csf2ra, Ccne1, Adipor2, Zfp213, Sptlc2, Sfr1, Polr3e, Pcbp2, Nck1, Mrps16, Eef2, Dnajc9, Dapk3, Cycs, 2410002F23Rik, Sp4, Rnf7, Cap1, Zfp619, Ubr5, Twf1, Psmd1,
Pigf, Mapre1, Cript, Cox7c, Alcam, Rpl37a, Rpia, Parp2, Cds2, Zfyve16, Smap1, Pnp, Pdia3, Nudt9, Mtfr1, Ivns1abp, Gpr19, Eapp, Donson, Catsper2, Atp1a1, Zfp868, Usf1, Tfg, Rer1,
Rbm18, Mrrf, Morn1, Klf4, Idi1, H3c6, Fktn, Etfa, BC048403, Atp5mg, Wipi1, Ttc23, Taok2, Smc3, Rbm4b, Plekha1, Peli1, Med9, Lrrc28, Gadd45gip1, Dcaf15, Dars1, Crtc1, Wdr20, Srsf10,
Ppfibp1, Herc2, Clptm1, Zbtb18, Snx19, S100a10, Cnot6, Magi3, Emc7, Commd8, Sp140l1, Tbc1d14, Slbp, Ppp4r3b, Myo6, Meaf6, Krcc1, H3f3b, Cdc73, Sec63, Rsrc2, Kntc1, Itm2b, Exoc2, Cltc,
Bclaf1, Zfat, Trim50, Tas2r134, Tas1r1, Sae1, Pi4k2a, Nol9, Morn4, Hinfp, Gadd45a, Gaa, Farp2, Ergic2, Cep112, Cct5, Samtor, Bcl7b, Atpsckmt, Ube2d2a, Ppp3cb, Gar1, Ddx5, Cep95, Slc25a11,
Rnf167, G2e3, Fndc3a, Fbxl5, Dhx35, Capn7, Btf3, Yod1, Saysd1, Pfkfb2, Nucleolin, Matr3, Hsp90aa1, Fzr1, Eif4a1, Hapstr1, Zfp959, Zdhhc21, Ugt2b1, Tubgcp5, Tia1, Synrg, Srsf7, Rpl7a, Rab18,
Phf20l1, Osbpl9, Ndfip2, Nbeal2, Med22, Ldah, Hipk2, Epc1, Ccdc12, Ankrd54, Wdr5, Trpm7, Thnsl1, Slain2, Gm13288, Gm13287, Fbxo30, Enkur, Elmod2, Coq9, Ciapin1, Anapc10, Abcf1, Abce1, Ythdf3,
Taf15, Smg7, Sertad2, Rps3a1, Pacsin2, Katnbl1, Qtman, Fbxl4, Cenpm, Yes1, Trp53bp1, Tmem19, Snx6, Slk, Sfxn2, Sdcbp, Papola, Mapk8, Itgav, Iba57, Hnrnpul1, Gtf2a1, Gas2, Fancf, Arl3,
Add3, Xpnpep3, Wdr45b, Ubxn2a, Trip13, St13, Spart, S100a13, S100a1, Rpl12, Ralgapa2, Mindy2, Mapk1, Lrsam1, Fbxo25, Clybl, Chtop, Chrac1, Brd9, Arl6ip1, Akap7, Acvr2a, Acp1, Zfp292, Wsb1
